# elastin metabolic process (GO:0051541)

Organism: Rattus norvegicus
Source: miEAA, GO Annotations indirect mature

microRNAs (2):
- rno-miR-206-3p
- rno-miR-433-3p
